Organism: Homo sapiens
Source: Harmonizome dataset JASPAR Predicted Human Transcription Factor Targets 2025
Set type: transcription factor
Association: target gene-transcription factor associations predicted using known transcription factor binding site motifs
Measurement: association by computational motif search

Genes (1491):
H4C15, SLC39A13-AS1, ISY1-RAB43, H3C7, CT45A8, PPAN-P2RY11, TOMM6, MRPS34, ZNF101, ZNF646, ZNF668, LINC02762, FRS3, PHB2, EMG1, IPPK, ZNF514, POTEB3, R3HDM4, PCDH12, ANKRD37, EAF1, CHCHD2, TXN2, VAMP7,
ZNF557, MBD3L3, SPATA17, KLHL34, SH3BGRL, MED12, MYBL1, CT45A10, NOTCH2NLB, POLG2, SLC38A1, CT45A7, BBIP1, CD99, DDOST, PRDX5, PDAP1, ARPC4-TTLL3, SPNS1, TTF1, COX10, ZNF384, SOWAHC, SEPTIN10, SMIM26,
UGGT1, ISG20L2, ANKRD42, TMEM69, WDR1, STK36, GEMIN8, CD2BP2, ELOF1, MORN1, SNX14, UTP3, BORCS8, SOCS4, HTRA2, GPX1, MRPL30, E2F4, MRPL20, AURKAIP1, SPATA2, BNIP2, TMEM258, FEN1, CST11,
TIMM23, CNBD2, TRAPPC14, DYNLRB2, NBPF10, SNX7, PROC, CCPG1, PIERCE2, LCA5L, SFSWAP, STEAP4, DPM1, MOCS3, SMUG1, PMPCA, ENTR1, ZNF528, PCBP4, ATP13A4, VPS72, RPS20, ZNF669, MOCOS, ARHGEF12,
SLC24A1, INTS14, POLR1D, PLEKHG2, ZMAT3, TMEM116, OSBPL6, DDX53, PANK3, POC1A, BIN3, IRF6, APPBP2, FIBCD1, FAM174C, FAM110A, NDUFA2, QSER1, TMEM107, MFSD6L, SLC48A1, COX7A1, MECP2, PRR20E, AKAP17A,
FAM32A, PPIL3, APPL2, GRPEL2, TRMT112, XRCC4, TMEM167A, FKBP2, UMAD1, MDH2, SF3A3, TADA3, RTF2, CDC27, PRKAB1, MTRF1L, RSL24D1, TM9SF3, LMNB2, PARS2, TAF1A, TAF1C, OXLD1, CCDC137, COX5B,
HSPBP1, DDX27, PLCXD1, FKBP15, SLC31A1, UBL4A, PRRG2, DPP9, HSPA4, EIF4ENIF1, FTHL17, ALG10B, CA13, RBIS, DCTN5, PALB2, COX17, ADPRS, UNC45A, PSME2, WDR24, PEX2, SRRM2, PIGF, KCNG4,
TMEM230, HOMER2, RAMAC, UQCRQ, DDHD1, CAPZA1, COPS7A, RNF25, SNRPA1, PEF1, TRAF7, NOP53, BLZF1, MORC3, RBM28, SLC25A21, SUPT7L, ACTA2, TPD52L2, CYB561A3, FMR1NB, POLR1B, TMEM11, MSH3, DHFR,
SMIM15, ZNF564, MEF2B, BORCS8-MEF2B, VIPAS39, OGFOD1, GATAD1, SND1, NLRP3, ZDHHC4, SENP1, MAGOHB, FADS2, AUP1, EIF1AD, TCEANC, TBP, TMED3, BUD31, LYSMD1, AP3S1, ATG12, RPL29, KCNMB3, LPXN,
IRAK1BP1, DHX38, YDJC, OSR2, ZNF334, SLC75A1, WDR90, PSMD7, NGDN, POC1B-GALNT4, FBXO38, NHLRC1, STIL, TRIP10, ST6GALNAC4, PET100, DLL1, ELAC2, PCDHA4, PLA2G10, ARL10, BCL11A, ADIPOR1, SNRPD2, ASMT,
RBM17, SKAP1, POTEF, SF3A2, CSNK1G1, AKAP9, TIMM23B, PSMC6, EMC7, PGBD4, METTL17, KRABD2, MYCBP, FAM163A, SLC1A4, TEX10, ZNF324, CDK13, FAM221A, CDK17, YTHDF3, MTERF4, CCDC18, UVRAG, DDX49,
PPIP5K2, GIN1, ADAT1, ARPIN-AP3S2, HORMAD1, U2AF1, MRPL17, H2BC4, PLD3, ZC3H18, JKAMP, L3HYPDH, RPS19BP1, OSER1, ZKSCAN2, ZDHHC14, SLC12A8, NICN1, COQ4, TRUB2, MARK2, SAXO2, EFL1, ROBO3, FOXL2NB,
FOXL2, SEC22B, MCC, TRIO, ZNF341, USF1, LEO1, SLC35E1, PTCHD3, GOLGA3, VCP, RANBP3, POTEC, NOP16, USH1C, SUCLG2, CCM2, STK31, ZNF284, SEZ6L, ESYT2, PRAME, NOL10, DGUOK, WDR83,
VTI1A, ZNF45, ZNF775, ING1, FAAP100, H2AC11, TTR, SH3BP5L, ADGRF3, ZNF148, ITGA7, NTAN1, ATP2B4, POTEG, FGF20, PRKD3, TPM4, SNRPA, CARD16, KRABD5, MUS81, GOLGA2, BCCIP, ADO, PNMA5,
FAM149B1, C2CD4A, CYREN, CCDC30, TOR1AIP2, LRRC75A, PPIB, TIMM10, PHF7, AK8, GCC1, ZNF169, C1QTNF5, KCNH8, MED26, ZNF133, AP3M1, AK1, RPRD1A, TRIM15, ATP5PF, HPS5, ADAMTS7, TSLIG1, RBBP4,
HSD17B14, TTC33, STAMBP, CALHM1, TNFRSF1A, TTC31, YAP1, MVP, PDE8A, CDKL5, CNOT2, CXCL16, HSPA13, CSE1L, SHOX2, ARL4C, GABBR1, MFGE8, MLLT11, MACIR, SH3RF1, KRTAP26-1, ROM1, TTF2, TF,
HDAC11, SLC49A3, KANSL2, GPR6, SHMT1, CARD10, PLEKHD1, GYPE, RPL32, PSD4, SLC25A18, SMCR8, PTK2, ZC3H3, FBXO24, SARS2, NAIP, EIF3K, MAP4K1, SLC1A5, CORIN, AKR7L, SNAI3, IL37, PCDHGA4,
PRKCSH, DNAJC5, CREB1, ZNF212, TGFBR1, ZP2, SERF2, RGPD5, ZNF260, PDHA1, EIF5B, CPAMD8, UBA6, GRIK5, NANOS3, PRKCA, QKI, LY75-CD302, OR56A5, OS9, LRRC73, GALNT15, LDHD, MINDY3, THAP10,
TAF1L, MPZL3, VPS52, RPS18, DMAP1, ERBB2, ZFP3, OGFOD2, DGKA, STYXL1, DHPS, ARIH2, SLC25A32, PRR3, MPLKIP, PPP1R15B, H2BC12, MUL1, PYCR2, ZNF787, TMEM161B, EXOC5, CZIB, TNPO3, BOD1L1,
UBXN2B, NXT2, SENP7, IL5, EDRF1, PAFAH1B2, CFAP298, CFAP298-TCP10L, PNPLA4, ZNF12, SUDS3, COG3, GOSR2, ITGB1BP1, DAXX, SUPT20HL2, TSNAX, DDX56, ATXN2, NIF3L1, ZNF653, SLFN12, CYB561, HELQ, MRPS18C,
GZF1, NSUN6, ARL5B, SLC34A1, AVL9, ATP5PD, ZNF596, ALKBH3, ARID2, OSGEPL1, PPP4R4, NSUN5, FBXO3, SNF8, POM121C, FKBP1A, PIK3C3, INO80B, MKRN3, ODAD3, HIPK1, ACAA1, UFD1, CARS1, ZBED8L,
CLCN6, MTHFR, ANGPTL6, ZFP92, ASB6, ZNF581, ZNF580, ZNF518A, LIPT2-AS1, AP1S2, NMBR, VTA1, SDF2, GTF3C2, GDF9, KLF18, ZNF414, FAM228B, SF3B6, TOE1, RPS14, MRPL54, IL20RA, MRPL40, SERPINA9,
RPP21, CPT2, PRKAG2, NUDT21, ULK4, NUDT1, MRM2, NAA60, CENATAC, PSMD13, SIRT3, PDCD11, ATP5MK, PRR14, SNRPD3, GUCD1, NFS1, ROMO1, PSEN1, TEX13C, DIABLO, UNC50, COA5, SNRPG, GTPBP4,
TRAPPC10, PAQR9, HCAR3, NCBP1, ANXA4, CPSF7, SDHAF2, ZDHHC7, TBC1D15, DTD1, HARS1, PTER, ATP7A, PGK1, CFAP61, PPP4C, SYF2, RTL8A, ZNF124, EIF3J, NAA10, ARHGAP4, HEATR5B, THADA, DEPDC1B,
N4BP2, PLXNB1, PCDHGB2, DNAJC19, CCDC122, IMMT, MAGEB6, RFNG, IMPA1, TEX22, MRPS23, TRIM21, ZFP91, SCFD2, RMP64, GTF2A2, GFM1, VPS25, SLC10A3, ARHGAP42, NECAP2, UBP1, KLRG1, GATD3, METTL25B,
MAP3K13, BUD13, SLC38A10, ZNF768, CEACAM18, SAP30BP, RECQL5, TRMT6, CFAP73, POLRMT, TXNL4B, POP5, CAMKMT, ZFHX2, ZCCHC9, HOXB7, OST4, GPBP1L1, IMPDH1, NOC3L, AKT1S1, CPT1B, ICE2, UQCC4, RBL1,
RPS4Y1, DPEP2, GPATCH11, NME7, RNF103-CHMP3, FBXO22, NUP54, RPL13A, XAB2, SCRN3, CIRSR, SPTLC2, SLC2A1, TFB1M, ZNF83, ATAD2, PTPRE, WBP4, BMPR2, MEIS2, FBXO8, RBM19, SMG5, EOLA2, CDCA8,
AIRIM, ZNF417, KIF14, ADPRM, STK4, BZW2, SMURF2, MON2, CCDC171, LRRN1, MIER1, DNAI4, MRPL24, PRSS50, RNF115, YKT6, ANKHD1, KNOP1, DNAJC28, TNRC6C, REXO4, CCDC136, TMED5, ATP6V0A2, MFSD6,
ALKBH8, NAGPA, GOLPH3, VPS16, MRPL13, MTBP, FAM187B, GAL3ST1, ZNF496, DENND4B, TATDN1, UXT, ATP5F1B, YIPF3, IL17RA, MOGAT2, SMIM44, GPR63, MRPL23, MB21D2, XKR7, BORA, MZT1, MCL1, SYCP2,
CNOT10, GRK5, SETX, GTF3C3, IER3IP1, MLKL, CBX8, MLYCD, NUDT5, CDC123, MRGPRG, FAM24B, RCOR2, PLEKHJ1, GSTZ1, POMT2, OR9K2, ZNF136, NUP43, SLC35D3, ASPSCR1, BBLN, ZBTB6, PFKM, RAB18,
COMMD8, POLR2D, NEDD9, FOXN2, RPS6KC1, MARCHF10, TCF23, SERPINI2, TXLNA, MBD4, TAF2, PDE8B, RNF123, TFIP11, MRPL33, KDM5C, HDDC2, TM6SF1, ADORA2B, TPGS1, SNX19, RAB5A, EFHB, GPATCH2, RASA3,
SLCO1B1, MAN2C1, PARP1, SERPINA2, STX5, TUBGCP6, CD207, RFC2, CGN, TMEM74B, CAMTA1, ACOT13, TDP2, MRPL53, ETFB, GABPB1, CHEK2, TOGARAM1, FBXL15, MYH7B, PRNP, PIGB, BLM, MBOAT7, ACAD8,
TREML2, STIM2, AKR1B10, ANKRD44, ADCY5, NUP50, CHID1, INTS4, ERAP1, TMUB2, SPAST, ZNF335, MTR, CCDC97, CCZ1B, RORA, DEK, SLC20A2, OR5V1, MINDY4B, ZNF865, FIZ1, IL27, POGK, PHF21B,
VPS4B, CCDC40, ACTR2, VGLL2, IFT54, COPS3, PXMP4, PIP4K2B, DMWD, FEM1C, ZBTB46, CSNK2A2, NQO1, SETD2, SIRT5, FBXO33, UTP18, ZBTB3, OLFML2A, PDPK1, FBXO32, CC2D1A, BRME1, MED6, AGER,
BNC1, KIAA2013, NOL6, FTCDNL1, MISP3, NPAS3, FOXRED1, SRPRA, ITPKB, MLXIPL, CDK20, UBE2Z, TMEM35B, METTL24, MTG1, PRSS56, PLIN4, RFC4, DCPS, FAM90A10, MYO9B, HAUS8, TMEM175, GAK, RASGEF1C,
ATF6B, SLC12A2, CDKN2AIP, ARMC12, PRP4K, ZIC1, P4HA1, REC114, PPP6C, DACH2, WASHC3, ADAM17, PRDX2, TCTA, DEPDC4, METTL5, OTUD1, REPS1, NR5A1, PUS7L, SEPTIN7, LDLR, ATG3, MANEA, EPHA1,
ZNF227, INCENP, HPDL, GAPVD1, NAXD, RCL1, CTBP1, ISYNA1, VCPKMT, ZZEF1, HIGD2A, GRID2IP, IZUMO2, ABCB6, HPS3, NCSTN, CTDP1, AKAP8, AP1G2, NR4A2, CNOT7, PARPBP, NUP37, TP53INP1, NDUFA1,
RNF113A, PMEPA1, UCK1, TONSL, RPS3A, CYB5A, ANKRD17, ASCL1, CIMAP1D, ACP7, RIC3, GPATCH4, BRD9, TRIP13, YTHDC2, MGST2, TBC1D10A, H2AC19, RASGRP2, MLLT1, HERC2, HS3ST1, RABL3, PSME4, SPATA6,
GTPBP8, HS3ST4, RAPGEF5, GSTA4, COPA, CPEB1, CTAG1B, ABHD8, SPATA25, TNFRSF18, EXD3, NOXA1, NDUFB1, DUSP6, MOSPD3, VHLL, RABL6, SLC25A38, STPG2, GCA, ZFAND4, CRYGB, HCAR2, FBXO44, H2AX,
STAU1, TUT7, BAG4, LSM1, TOR3A, TSPAN9, SLIT3, MAGEL2, RFPL3, LRP3, GSKIP, ATG2B, SRP68, KHDC1, GAS2, FANCF, SLC35F6, CENPA, GNPDA1, DDX39B, PCBP1, PHKA2, MGAT5, TIPRL, EOGT,
LZTR1, PIK3CB, SMIM8, POTEI, LIAS, RPL9, RNF31, MED14, RGS7, STXBP2, RRP15, ZNF462, DMBX1, IL36R, ENO3, REPIN1, ADAMTS17, RAX, DHX36, SRSF2, GTF2A1, PTPN12, FCMR, KRT3, EEF1D,
FANCD2OS, ACAA2, CTSZ, ZNF2, SH3BP1, CTDNEP1, ADSS1, NCK2, WDHD1, DAAM1, SLC25A44, OPHN1, HSD11B2, ETS2, CCNYL1, FBXO21, THOC2, YWHAZ, TMEM222, ACTR1B, ZNF419, PKP2, ZNF562, ACKR2, HIGD1A,
ACSL4, LRIG3, SEC14L3, AKAP10, ARHGAP30, MYO10, MOAP1, LYSET, EIF3G, PDPR, AP1G1, POLR1A, ARSJ, SLC22A3, IGBP1, APEX2, POTEB, KLHL11, ITGAV, FAAP24, PHRF1, AGFG2, FNBP1, MINDY4, MBTD1,
NOL4L, NOLC1, ERGIC2, MARCHF11, CDC25B, CENPB, TYW5, R3HCC1L, SUGT1, CARNMT1, SFR1, FBXO41, SCGB1A1, RBMXL3, ZNF154, SLC4A7, NACC2, ZNF208, ZEB1, COL22A1, SERPINI1, PDCD10, UHRF2, FUCA1, SSU72L6,
MMRN2, NHEJ1, OSTC, PTP4A2, SART3, DEDD, SIPA1L3, ZNF200, TMEM128, ATP13A1, ADAP2, TEFM, NHSL1, MMAB, MMP12, PTGR3, RFPL4B, SZT2, MED8, MORN3, KRT2, FBXW2, HADHA, GOT1L1, KANSL1L,
SLC26A6, THBD, ZNF841, ZNF432, POC1B, COL4A6, TPPP3, ZNF616, SS18L2, ZFP36L2, SLTM, MSX1, CYP26C1, PCNP, ZC3H4, ZC2HC1A, STARD3NL, TAF11L7, TAF11L6, TAF11L3, TAF11L4, RBP1, CASP4, SMPDL3A, EIF4A3,
GPR152, CABP4, HMMR, NUDCD2, ANKUB1, GTF2IRD2B, HFM1, KXD1, EFCC1, ADCY8, CIDEA, AMMECR1L, PCP4L1, KIR3DL1, KLF11, TMEM80, KATNB1, RAMP3, ZNF347, S100A13, TRIM29, CARMIL1, SIX2, KRT8, ABHD15,
SOCS3, EMC6, TAX1BP3, GLYAT, MYO18A, EML3, MCUR1, KRT85, CC2D1B, ISM2, YARS2, DUSP19, B3GAT3, FMNL2, SERTAD3, BYSL, MED20, LIF, PLEKHG6, TTC39A, PLCD1, DDB2, MIDN, AREG, RDM1,
ALG9, MAN2B1, STIMATE, STIMATE-MUSTN1, TRIB1, DUSP12, DHRS3, IGF2BP2, UBE2T, KLHL42, NUDT13, NBPF14, RPUSD3, CCT4, TACR2, CCNQ, TLR1, TLR6, PTGES3, OR5H1, ADAM29, OR52A1, LSM10, FBXL17, OR4F17,
HEXIM1, CLOCK, PLK4, ANG, ZNF70, PPARG, TRPC4, RAB6A, FANCM, SAMD8, SH3GLB1, PLEKHG7, HAVCR2, ITK, FTCD, RAET1E, CES2, CIAO2B, LRRC38, POFUT3, DPPA2, CDKL4, ZNF213, CT45A5, TRIQK,
CCNE1, TBCB, ENTREP1, TMEM253, PSMB8, UBE2L6, ADAM23, RORB, CRYL1, SDE2, GOLT1B, RECQL, FBXO2, LRP2, CLTC, NDUFA12, EOMES, QRFP, TUT4, CEP131, SYPL1, KRTAP4-3, CRAMP1, PCDH20, AP4B1,
GJB7, INHA, DEPDC7, GPR37, IL13RA2, ZNF354A, TRIM49D2, PSIP1, ACTN1, UBE2A, SERAC1, SYN3, STX1A, ZNF160, USP51, NHP2, CTDSP1, KRABD1, MPG, F2RL3, FBXL19, MUSK, GET3, THUMPD3, SRGAP2,
NXF1, CPQ, TMEM225, ELOB, ISL2, HAO2, CCDC142, NME5, AARSD1, RSPH1, NAV1, TMED9, STAG2, GLRA3, UROS, ZNRD2, RSRP1, RANBP1, GMFB, EPS8L2, RMC1, LIN7C, TMEM41A, ASXL1, IL2RA,
OR6C2, STXBP3, UQCRB, DAZAP2, NTRK2, TMEM276, MITD1, ATP5F1E, FLNB, PTPN3, PALM2AKAP2, RAB29, HECTD1, NPDC1, VEGFC, SCN4A, TPBGL, CAMK2D, MIEF2, EPHA2, OAZ1, JSRP1, TMEM121, NUP107, ZSCAN30,
SUCLG1, LGMN, TPPP2, IKBKE, PEDS1, NFIB, SHISA4, SMIM29, SLC16A9, SPMIP11, ETNK1, CDADC1, NXNL2, NUDT3, LAPTM4A, FRMD4A, RGL4, PABPN1, SIM2, PANO1, FABP7, VPREB3, ARL16, FBXL7, MCM10,
CCNA1, HSPBAP1, PIGS, FAM236B, LMAN1L, HCK, SLC16A3, CCDC69, TOP3A, MAP3K3, PSMA5, TBCCD1, DBNDD2, CDH4, CFAP251, TRAF4, LGALS12, ZFAND6, ITGB3BP, PRPF8, TOP2A, CALHM6, B3GALT6, FYCO1, TENM3,
NEDD4L, PITRM1, TSPY10, GPS1, RNF7, CAMK2B, MANBA, PCDHGB5, UFSP2, CFAP96, ZBED3, PGM2L1, PAM16, SPAG5, MAU2, PPIL1, GIGYF2, EDDM3A, DLGAP5, RFX4, UACA, ZNF14, MLIP, TMEM120A, CYP4B1,
CFC1, ESF1, MRPL55, ASPHD2, PPY, SAMD3, TMEM200A, FAM47E-STBD1, KIF1C, CCDC14, PKD2L1, VPS13D, ELL3, S100A8, ICAM3, ZNF7, IL7, CYFIP2, YIPF6, PIMREG, GPBAR1, FGD2, FGG, PDGFC, SLPI,
TEX54, MALL, CIMIP4, PPFIA1, HPX, RER1, MBTPS2, ZNF223, MLF2, CWF19L2, ARPP19, USP46, HSD17B3, RERG, NSMCE3, CD79B, SRRM5, EFHC1, PAQR8, ZNF615, SRBD1, RHOT2, ZNHIT1, NSUN3, DHFR2,
TIGD1, EIF4E2, EXOSC4, CHERP, B9D1, MDM4, SLC35H1, RABGEF1, TMEM186, NOM1, MTG2, TAF1D, MED17, NFX1, UBXN6, TP53

Set: ETV5
ets variant 5.  (NCBI Entrez Gene Database, 2119)
Link: https://ncbi.nlm.nih.gov/gene/2119
